Organism: Homo sapiens
Source: miEAA, KEGG mature (part 1 of 2)

microRNAs (1826):
hsa-let-7a-3p, hsa-let-7a-5p, hsa-let-7b-3p, hsa-let-7b-5p, hsa-let-7c-3p, hsa-let-7c-5p, hsa-let-7d-5p, hsa-let-7e-5p, hsa-let-7f-1-3p, hsa-let-7f-2-3p, hsa-let-7f-5p, hsa-let-7g-5p, hsa-let-7i-5p, hsa-miR-1-3p, hsa-miR-1-5p, hsa-miR-100-3p, hsa-miR-100-5p, hsa-miR-101-3p, hsa-miR-103a-2-5p, hsa-miR-103a-3p, hsa-miR-103b, hsa-miR-105-5p, hsa-miR-106a-3p, hsa-miR-106a-5p, hsa-miR-106b-5p,
hsa-miR-107, hsa-miR-10a-3p, hsa-miR-10a-5p, hsa-miR-10b-5p, hsa-miR-1178-5p, hsa-miR-1179, hsa-miR-1180-3p, hsa-miR-1182, hsa-miR-1183, hsa-miR-1185-1-3p, hsa-miR-1185-2-3p, hsa-miR-1185-5p, hsa-miR-1193, hsa-miR-1197, hsa-miR-1199-3p, hsa-miR-1200, hsa-miR-1202, hsa-miR-1206, hsa-miR-1207-5p, hsa-miR-122-3p, hsa-miR-122-5p, hsa-miR-1224-3p, hsa-miR-1224-5p, hsa-miR-1225-3p, hsa-miR-1226-3p,
hsa-miR-1226-5p, hsa-miR-1227-3p, hsa-miR-1227-5p, hsa-miR-1228-3p, hsa-miR-1229-3p, hsa-miR-1229-5p, hsa-miR-122b-3p, hsa-miR-122b-5p, hsa-miR-1231, hsa-miR-1233-3p, hsa-miR-1233-5p, hsa-miR-1234-3p, hsa-miR-1236-3p, hsa-miR-1237-5p, hsa-miR-1238-3p, hsa-miR-124-3p, hsa-miR-124-5p, hsa-miR-1243, hsa-miR-1244, hsa-miR-1245a, hsa-miR-1245b-3p, hsa-miR-1245b-5p, hsa-miR-1246, hsa-miR-1247-3p, hsa-miR-1247-5p,
hsa-miR-1248, hsa-miR-1249-5p, hsa-miR-1250-3p, hsa-miR-1251-3p, hsa-miR-1252-3p, hsa-miR-1252-5p, hsa-miR-1253, hsa-miR-1255a, hsa-miR-1255b-2-3p, hsa-miR-1255b-5p, hsa-miR-1256, hsa-miR-1257, hsa-miR-1258, hsa-miR-125a-3p, hsa-miR-125a-5p, hsa-miR-125b-2-3p, hsa-miR-125b-5p, hsa-miR-126-3p, hsa-miR-126-5p, hsa-miR-1260a, hsa-miR-1260b, hsa-miR-1262, hsa-miR-1265, hsa-miR-1266-3p, hsa-miR-1266-5p,
hsa-miR-1267, hsa-miR-1268a, hsa-miR-1268b, hsa-miR-1270, hsa-miR-1271-3p, hsa-miR-1271-5p, hsa-miR-1272, hsa-miR-1273h-5p, hsa-miR-1275, hsa-miR-1276, hsa-miR-1277-5p, hsa-miR-128-1-5p, hsa-miR-128-3p, hsa-miR-1281, hsa-miR-1283, hsa-miR-1284, hsa-miR-1285-3p, hsa-miR-1288-3p, hsa-miR-1288-5p, hsa-miR-129-1-3p, hsa-miR-129-2-3p, hsa-miR-129-5p, hsa-miR-1293, hsa-miR-1294, hsa-miR-1296-5p,
hsa-miR-1297, hsa-miR-1298-5p, hsa-miR-1299, hsa-miR-1301-3p, hsa-miR-1303, hsa-miR-1304-3p, hsa-miR-1304-5p, hsa-miR-1305, hsa-miR-1306-3p, hsa-miR-1306-5p, hsa-miR-1307-3p, hsa-miR-130a-3p, hsa-miR-130a-5p, hsa-miR-130b-3p, hsa-miR-130b-5p, hsa-miR-132-3p, hsa-miR-1321, hsa-miR-1324, hsa-miR-133a-3p, hsa-miR-133a-5p, hsa-miR-133b, hsa-miR-134-3p, hsa-miR-134-5p, hsa-miR-1343-3p, hsa-miR-1343-5p,
hsa-miR-135a-3p, hsa-miR-135a-5p, hsa-miR-135b-5p, hsa-miR-136-3p, hsa-miR-136-5p, hsa-miR-137-3p, hsa-miR-138-1-3p, hsa-miR-138-5p, hsa-miR-139-3p, hsa-miR-139-5p, hsa-miR-140-3p, hsa-miR-140-5p, hsa-miR-141-3p, hsa-miR-141-5p, hsa-miR-142-3p, hsa-miR-142-5p, hsa-miR-143-3p, hsa-miR-143-5p, hsa-miR-144-3p, hsa-miR-144-5p, hsa-miR-145-3p, hsa-miR-145-5p, hsa-miR-1468-3p, hsa-miR-146a-3p, hsa-miR-146a-5p,
hsa-miR-146b-5p, hsa-miR-1470, hsa-miR-1471, hsa-miR-147a, hsa-miR-148a-3p, hsa-miR-148a-5p, hsa-miR-148b-3p, hsa-miR-148b-5p, hsa-miR-149-3p, hsa-miR-149-5p, hsa-miR-150-3p, hsa-miR-150-5p, hsa-miR-151a-3p, hsa-miR-152-3p, hsa-miR-153-3p, hsa-miR-153-5p, hsa-miR-1537-3p, hsa-miR-1537-5p, hsa-miR-154-3p, hsa-miR-154-5p, hsa-miR-155-3p, hsa-miR-155-5p, hsa-miR-15a-3p, hsa-miR-15a-5p, hsa-miR-15b-5p,
hsa-miR-16-1-3p, hsa-miR-16-5p, hsa-miR-17-3p, hsa-miR-17-5p, hsa-miR-181a-5p, hsa-miR-181b-2-3p, hsa-miR-181b-3p, hsa-miR-181b-5p, hsa-miR-181c-5p, hsa-miR-181d-5p, hsa-miR-182-5p, hsa-miR-1825, hsa-miR-1827, hsa-miR-183-3p, hsa-miR-183-5p, hsa-miR-185-3p, hsa-miR-185-5p, hsa-miR-186-3p, hsa-miR-186-5p, hsa-miR-187-3p, hsa-miR-187-5p, hsa-miR-188-3p, hsa-miR-188-5p, hsa-miR-18a-3p, hsa-miR-18a-5p,
hsa-miR-18b-3p, hsa-miR-18b-5p, hsa-miR-1908-5p, hsa-miR-1909-3p, hsa-miR-1909-5p, hsa-miR-190a-3p, hsa-miR-190a-5p, hsa-miR-191-5p, hsa-miR-1910-3p, hsa-miR-1910-5p, hsa-miR-1911-3p, hsa-miR-1913, hsa-miR-1914-3p, hsa-miR-1915-3p, hsa-miR-1915-5p, hsa-miR-192-3p, hsa-miR-192-5p, hsa-miR-193a-3p, hsa-miR-193b-3p, hsa-miR-193b-5p, hsa-miR-194-5p, hsa-miR-195-3p, hsa-miR-195-5p, hsa-miR-196a-5p, hsa-miR-196b-3p,
hsa-miR-196b-5p, hsa-miR-197-3p, hsa-miR-197-5p, hsa-miR-1972, hsa-miR-1976, hsa-miR-198, hsa-miR-199a-3p, hsa-miR-199a-5p, hsa-miR-199b-3p, hsa-miR-199b-5p, hsa-miR-19a-3p, hsa-miR-19b-1-5p, hsa-miR-19b-3p, hsa-miR-200a-3p, hsa-miR-200a-5p, hsa-miR-200b-3p, hsa-miR-200b-5p, hsa-miR-200c-3p, hsa-miR-200c-5p, hsa-miR-202-3p, hsa-miR-203a-3p, hsa-miR-203a-5p, hsa-miR-203b-3p, hsa-miR-204-3p, hsa-miR-204-5p,
hsa-miR-205-3p, hsa-miR-205-5p, hsa-miR-2052, hsa-miR-2054, hsa-miR-206, hsa-miR-208a-3p, hsa-miR-208a-5p, hsa-miR-208b-3p, hsa-miR-208b-5p, hsa-miR-20a-5p, hsa-miR-20b-3p, hsa-miR-20b-5p, hsa-miR-21-3p, hsa-miR-21-5p, hsa-miR-210-3p, hsa-miR-211-3p, hsa-miR-211-5p, hsa-miR-2110, hsa-miR-2113, hsa-miR-2114-5p, hsa-miR-2115-3p, hsa-miR-2115-5p, hsa-miR-2116-3p, hsa-miR-2117, hsa-miR-212-3p,
hsa-miR-212-5p, hsa-miR-214-3p, hsa-miR-214-5p, hsa-miR-215-3p, hsa-miR-215-5p, hsa-miR-216a-3p, hsa-miR-216a-5p, hsa-miR-216b-3p, hsa-miR-216b-5p, hsa-miR-217-5p, hsa-miR-218-5p, hsa-miR-219a-2-3p, hsa-miR-219a-5p, hsa-miR-219b-3p, hsa-miR-219b-5p, hsa-miR-22-3p, hsa-miR-221-3p, hsa-miR-221-5p, hsa-miR-222-3p, hsa-miR-222-5p, hsa-miR-223-3p, hsa-miR-223-5p, hsa-miR-224-3p, hsa-miR-224-5p, hsa-miR-2276-3p,
hsa-miR-2276-5p, hsa-miR-2277-3p, hsa-miR-2278, hsa-miR-2355-5p, hsa-miR-2392, hsa-miR-23a-3p, hsa-miR-23a-5p, hsa-miR-23b-3p, hsa-miR-23b-5p, hsa-miR-23c, hsa-miR-24-3p, hsa-miR-2467-3p, hsa-miR-2467-5p, hsa-miR-25-3p, hsa-miR-25-5p, hsa-miR-2681-5p, hsa-miR-2682-3p, hsa-miR-2682-5p, hsa-miR-26a-1-3p, hsa-miR-26a-2-3p, hsa-miR-26a-5p, hsa-miR-26b-3p, hsa-miR-26b-5p, hsa-miR-27a-3p, hsa-miR-27a-5p,
hsa-miR-27b-3p, hsa-miR-28-3p, hsa-miR-28-5p, hsa-miR-2861, hsa-miR-2909, hsa-miR-296-3p, hsa-miR-296-5p, hsa-miR-297, hsa-miR-298, hsa-miR-299-5p, hsa-miR-29a-3p, hsa-miR-29a-5p, hsa-miR-29b-2-5p, hsa-miR-29b-3p, hsa-miR-29c-3p, hsa-miR-29c-5p, hsa-miR-300, hsa-miR-301a-3p, hsa-miR-301a-5p, hsa-miR-301b-3p, hsa-miR-301b-5p, hsa-miR-302a-3p, hsa-miR-302a-5p, hsa-miR-302b-3p, hsa-miR-302b-5p,
hsa-miR-302c-3p, hsa-miR-302c-5p, hsa-miR-302d-3p, hsa-miR-302d-5p, hsa-miR-302e, hsa-miR-302f, hsa-miR-3064-3p, hsa-miR-3065-3p, hsa-miR-3065-5p, hsa-miR-3074-5p, hsa-miR-30a-3p, hsa-miR-30a-5p, hsa-miR-30b-3p, hsa-miR-30b-5p, hsa-miR-30c-1-3p, hsa-miR-30c-2-3p, hsa-miR-30c-5p, hsa-miR-30d-3p, hsa-miR-30d-5p, hsa-miR-30e-3p, hsa-miR-30e-5p, hsa-miR-31-3p, hsa-miR-31-5p, hsa-miR-3117-3p, hsa-miR-3118,
hsa-miR-3119, hsa-miR-3120-3p, hsa-miR-3120-5p, hsa-miR-3121-3p, hsa-miR-3121-5p, hsa-miR-3122, hsa-miR-3123, hsa-miR-3124-3p, hsa-miR-3125, hsa-miR-3126-5p, hsa-miR-3127-3p, hsa-miR-3127-5p, hsa-miR-3128, hsa-miR-3129-3p, hsa-miR-3129-5p, hsa-miR-3130-3p, hsa-miR-3130-5p, hsa-miR-3132, hsa-miR-3133, hsa-miR-3135a, hsa-miR-3135b, hsa-miR-3136-5p, hsa-miR-3137, hsa-miR-3138, hsa-miR-3139,
hsa-miR-3140-3p, hsa-miR-3140-5p, hsa-miR-3141, hsa-miR-3142, hsa-miR-3143, hsa-miR-3144-3p, hsa-miR-3145-5p, hsa-miR-3147, hsa-miR-3148, hsa-miR-3150a-3p, hsa-miR-3150b-3p, hsa-miR-3151-5p, hsa-miR-3152-3p, hsa-miR-3152-5p, hsa-miR-3153, hsa-miR-3154, hsa-miR-3155a, hsa-miR-3155b, hsa-miR-3156-3p, hsa-miR-3156-5p, hsa-miR-3157-3p, hsa-miR-3157-5p, hsa-miR-3158-3p, hsa-miR-3158-5p, hsa-miR-3159,
hsa-miR-3160-3p, hsa-miR-3162-3p, hsa-miR-3163, hsa-miR-3169, hsa-miR-3170, hsa-miR-3175, hsa-miR-3177-3p, hsa-miR-3179, hsa-miR-3180, hsa-miR-3180-3p, hsa-miR-3180-5p, hsa-miR-3183, hsa-miR-3184-5p, hsa-miR-3187-5p, hsa-miR-3188, hsa-miR-3189-3p, hsa-miR-3189-5p, hsa-miR-3190-3p, hsa-miR-3190-5p, hsa-miR-3191-5p, hsa-miR-3194-3p, hsa-miR-3194-5p, hsa-miR-3195, hsa-miR-3196, hsa-miR-3199,
hsa-miR-32-3p, hsa-miR-32-5p, hsa-miR-3201, hsa-miR-3202, hsa-miR-320a-3p, hsa-miR-320b, hsa-miR-320c, hsa-miR-320d, hsa-miR-323a-3p, hsa-miR-323a-5p, hsa-miR-323b-3p, hsa-miR-324-3p, hsa-miR-324-5p, hsa-miR-326, hsa-miR-328-5p, hsa-miR-329-3p, hsa-miR-329-5p, hsa-miR-330-3p, hsa-miR-330-5p, hsa-miR-331-3p, hsa-miR-331-5p, hsa-miR-335-3p, hsa-miR-335-5p, hsa-miR-337-3p, hsa-miR-338-3p,
hsa-miR-339-5p, hsa-miR-33a-3p, hsa-miR-33a-5p, hsa-miR-33b-3p, hsa-miR-33b-5p, hsa-miR-340-3p, hsa-miR-340-5p, hsa-miR-342-3p, hsa-miR-342-5p, hsa-miR-345-3p, hsa-miR-345-5p, hsa-miR-346, hsa-miR-34a-3p, hsa-miR-34a-5p, hsa-miR-34b-3p, hsa-miR-34b-5p, hsa-miR-34c-3p, hsa-miR-34c-5p, hsa-miR-3529-3p, hsa-miR-3605-5p, hsa-miR-3606-3p, hsa-miR-3609, hsa-miR-361-3p, hsa-miR-361-5p, hsa-miR-3610,
hsa-miR-3611, hsa-miR-3612, hsa-miR-3613-3p, hsa-miR-3613-5p, hsa-miR-3614-3p, hsa-miR-3614-5p, hsa-miR-3615, hsa-miR-3616-3p, hsa-miR-3616-5p, hsa-miR-3617-5p, hsa-miR-3618, hsa-miR-3619-3p, hsa-miR-3619-5p, hsa-miR-362-3p, hsa-miR-362-5p, hsa-miR-3620-3p, hsa-miR-3621, hsa-miR-3622a-3p, hsa-miR-3622b-3p, hsa-miR-3622b-5p, hsa-miR-363-3p, hsa-miR-363-5p, hsa-miR-3646, hsa-miR-3648, hsa-miR-3649,
hsa-miR-3652, hsa-miR-3654, hsa-miR-3657, hsa-miR-3658, hsa-miR-3659, hsa-miR-365a-3p, hsa-miR-365a-5p, hsa-miR-365b-3p, hsa-miR-365b-5p, hsa-miR-3660, hsa-miR-3662, hsa-miR-3663-3p, hsa-miR-3663-5p, hsa-miR-3664-3p, hsa-miR-3664-5p, hsa-miR-3665, hsa-miR-3666, hsa-miR-3667-3p, hsa-miR-3668, hsa-miR-367-3p, hsa-miR-367-5p, hsa-miR-3671, hsa-miR-3672, hsa-miR-3674, hsa-miR-3675-3p,
hsa-miR-3677-5p, hsa-miR-3678-3p, hsa-miR-3679-5p, hsa-miR-3680-5p, hsa-miR-3681-3p, hsa-miR-3681-5p, hsa-miR-3682-3p, hsa-miR-3682-5p, hsa-miR-3685, hsa-miR-3688-5p, hsa-miR-3689a-3p, hsa-miR-3689b-3p, hsa-miR-3689c, hsa-miR-3689d, hsa-miR-369-3p, hsa-miR-3691-3p, hsa-miR-3691-5p, hsa-miR-3692-3p, hsa-miR-3692-5p, hsa-miR-370-3p, hsa-miR-370-5p, hsa-miR-3714, hsa-miR-371a-3p, hsa-miR-371a-5p, hsa-miR-371b-3p,
hsa-miR-371b-5p, hsa-miR-372-3p, hsa-miR-372-5p, hsa-miR-373-3p, hsa-miR-373-5p, hsa-miR-374a-3p, hsa-miR-374a-5p, hsa-miR-374b-5p, hsa-miR-374c-3p, hsa-miR-374c-5p, hsa-miR-375-3p, hsa-miR-376a-3p, hsa-miR-376a-5p, hsa-miR-376b-3p, hsa-miR-376c-3p, hsa-miR-377-3p, hsa-miR-377-5p, hsa-miR-378a-3p, hsa-miR-378a-5p, hsa-miR-378b, hsa-miR-378c, hsa-miR-378d, hsa-miR-378e, hsa-miR-378f, hsa-miR-378g,
hsa-miR-378h, hsa-miR-378i, hsa-miR-379-3p, hsa-miR-380-3p, hsa-miR-380-5p, hsa-miR-381-3p, hsa-miR-383-3p, hsa-miR-383-5p, hsa-miR-384, hsa-miR-3907, hsa-miR-3909, hsa-miR-3910, hsa-miR-3911, hsa-miR-3912-5p, hsa-miR-3913-3p, hsa-miR-3913-5p, hsa-miR-3915, hsa-miR-3916, hsa-miR-3918, hsa-miR-3919, hsa-miR-3922-5p, hsa-miR-3924, hsa-miR-3925-5p, hsa-miR-3926, hsa-miR-3927-3p,
hsa-miR-3927-5p, hsa-miR-3928-3p, hsa-miR-3929, hsa-miR-3934-3p, hsa-miR-3934-5p, hsa-miR-3936, hsa-miR-3937, hsa-miR-3938, hsa-miR-3940-5p, hsa-miR-3941, hsa-miR-3942-3p, hsa-miR-3943, hsa-miR-3944-5p, hsa-miR-3945, hsa-miR-3960, hsa-miR-3972, hsa-miR-3973, hsa-miR-3975, hsa-miR-3978, hsa-miR-409-3p, hsa-miR-409-5p, hsa-miR-410-3p, hsa-miR-411-3p, hsa-miR-412-3p, hsa-miR-421,
hsa-miR-422a, hsa-miR-423-3p, hsa-miR-423-5p, hsa-miR-424-5p, hsa-miR-425-3p, hsa-miR-425-5p, hsa-miR-4251, hsa-miR-4252, hsa-miR-4253, hsa-miR-4254, hsa-miR-4255, hsa-miR-4256, hsa-miR-4257, hsa-miR-4258, hsa-miR-4259, hsa-miR-4260, hsa-miR-4261, hsa-miR-4262, hsa-miR-4263, hsa-miR-4265, hsa-miR-4266, hsa-miR-4267, hsa-miR-4268, hsa-miR-4270, hsa-miR-4271,
hsa-miR-4272, hsa-miR-4274, hsa-miR-4276, hsa-miR-4279, hsa-miR-4280, hsa-miR-4281, hsa-miR-4282, hsa-miR-4283, hsa-miR-4284, hsa-miR-4286, hsa-miR-4287, hsa-miR-4289, hsa-miR-429, hsa-miR-4290, hsa-miR-4291, hsa-miR-4292, hsa-miR-4295, hsa-miR-4296, hsa-miR-4297, hsa-miR-4300, hsa-miR-4301, hsa-miR-4302, hsa-miR-4306, hsa-miR-4307, hsa-miR-4308,
hsa-miR-431-5p, hsa-miR-4310, hsa-miR-4311, hsa-miR-4312, hsa-miR-4314, hsa-miR-4316, hsa-miR-4318, hsa-miR-432-3p, hsa-miR-432-5p, hsa-miR-4322, hsa-miR-4324, hsa-miR-4325, hsa-miR-4326, hsa-miR-4328, hsa-miR-4329, hsa-miR-433-3p, hsa-miR-433-5p, hsa-miR-4418, hsa-miR-4420, hsa-miR-4423-5p, hsa-miR-4425, hsa-miR-4426, hsa-miR-4427, hsa-miR-4428, hsa-miR-4430,
hsa-miR-4432, hsa-miR-4433a-3p, hsa-miR-4433a-5p, hsa-miR-4433b-3p, hsa-miR-4433b-5p, hsa-miR-4434, hsa-miR-4435, hsa-miR-4436a, hsa-miR-4436b-3p, hsa-miR-4436b-5p, hsa-miR-4437, hsa-miR-4438, hsa-miR-4439, hsa-miR-4441, hsa-miR-4442, hsa-miR-4446-3p, hsa-miR-4446-5p, hsa-miR-4447, hsa-miR-4448, hsa-miR-4450, hsa-miR-4451, hsa-miR-4452, hsa-miR-4453, hsa-miR-4455, hsa-miR-4458,
hsa-miR-4463, hsa-miR-4464, hsa-miR-4465, hsa-miR-4466, hsa-miR-4468, hsa-miR-4469, hsa-miR-4470, hsa-miR-4471, hsa-miR-4472, hsa-miR-4473, hsa-miR-4474-3p, hsa-miR-4477a, hsa-miR-4478, hsa-miR-448, hsa-miR-4480, hsa-miR-4482-5p, hsa-miR-4483, hsa-miR-4485-5p, hsa-miR-4486, hsa-miR-4487, hsa-miR-4488, hsa-miR-4489, hsa-miR-4491, hsa-miR-4492, hsa-miR-4493,
hsa-miR-4495, hsa-miR-4496, hsa-miR-4498, hsa-miR-449a, hsa-miR-449b-3p, hsa-miR-449b-5p, hsa-miR-449c-5p, hsa-miR-4500, hsa-miR-4502, hsa-miR-4504, hsa-miR-4505, hsa-miR-4506, hsa-miR-4508, hsa-miR-4509, hsa-miR-450a-1-3p, hsa-miR-450a-2-3p, hsa-miR-450b-3p, hsa-miR-450b-5p, hsa-miR-4510, hsa-miR-4511, hsa-miR-4512, hsa-miR-4513, hsa-miR-4514, hsa-miR-4516, hsa-miR-4518,
hsa-miR-4519, hsa-miR-451a, hsa-miR-451b, hsa-miR-452-5p, hsa-miR-4524a-3p, hsa-miR-4524a-5p, hsa-miR-4524b-3p, hsa-miR-4524b-5p, hsa-miR-4525, hsa-miR-4526, hsa-miR-4527, hsa-miR-4530, hsa-miR-4531, hsa-miR-4533, hsa-miR-4534, hsa-miR-4537, hsa-miR-4538, hsa-miR-4539, hsa-miR-454-3p, hsa-miR-454-5p, hsa-miR-4540, hsa-miR-455-3p, hsa-miR-455-5p, hsa-miR-4632-3p, hsa-miR-4632-5p,
hsa-miR-4633-3p, hsa-miR-4635, hsa-miR-4638-3p, hsa-miR-4638-5p, hsa-miR-4639-3p, hsa-miR-4639-5p, hsa-miR-4640-5p, hsa-miR-4641, hsa-miR-4642, hsa-miR-4643, hsa-miR-4644, hsa-miR-4645-3p, hsa-miR-4645-5p, hsa-miR-4646-3p, hsa-miR-4646-5p, hsa-miR-4647, hsa-miR-4648, hsa-miR-4649-3p, hsa-miR-4650-3p, hsa-miR-4651, hsa-miR-4652-3p, hsa-miR-4652-5p, hsa-miR-4654, hsa-miR-4656, hsa-miR-4657,
hsa-miR-4658, hsa-miR-4659a-3p, hsa-miR-4659a-5p, hsa-miR-4659b-3p, hsa-miR-4659b-5p, hsa-miR-466, hsa-miR-4660, hsa-miR-4662b, hsa-miR-4664-5p, hsa-miR-4665-5p, hsa-miR-4666a-3p, hsa-miR-4666a-5p, hsa-miR-4667-3p, hsa-miR-4667-5p, hsa-miR-4668-3p, hsa-miR-4668-5p, hsa-miR-4669, hsa-miR-4670-3p, hsa-miR-4671-3p, hsa-miR-4672, hsa-miR-4673, hsa-miR-4674, hsa-miR-4675, hsa-miR-4676-3p, hsa-miR-4677-3p,
hsa-miR-4678, hsa-miR-4679, hsa-miR-4680-3p, hsa-miR-4680-5p, hsa-miR-4681, hsa-miR-4682, hsa-miR-4684-5p, hsa-miR-4685-3p, hsa-miR-4685-5p, hsa-miR-4688, hsa-miR-4689, hsa-miR-4690-3p, hsa-miR-4691-3p, hsa-miR-4691-5p, hsa-miR-4692, hsa-miR-4693-3p, hsa-miR-4693-5p, hsa-miR-4694-3p, hsa-miR-4695-3p, hsa-miR-4695-5p, hsa-miR-4696, hsa-miR-4697-5p, hsa-miR-4698, hsa-miR-4699-3p, hsa-miR-4699-5p,
hsa-miR-4700-3p, hsa-miR-4700-5p, hsa-miR-4701-3p, hsa-miR-4703-3p, hsa-miR-4704-5p, hsa-miR-4705, hsa-miR-4706, hsa-miR-4707-3p, hsa-miR-4707-5p, hsa-miR-4708-3p, hsa-miR-4708-5p, hsa-miR-4709-3p, hsa-miR-4709-5p, hsa-miR-4710, hsa-miR-4711-3p, hsa-miR-4712-5p, hsa-miR-4713-5p, hsa-miR-4714-5p, hsa-miR-4715-3p, hsa-miR-4715-5p, hsa-miR-4716-3p, hsa-miR-4717-3p, hsa-miR-4717-5p, hsa-miR-4718, hsa-miR-4719

microRNA set: Cushing syndrome
